CENPH
Homo sapiens, Harmonizome dataset Pathway Commons Protein-Protein Interactions

centromere protein H. Centromere and kinetochore proteins play a critical role in centromere structure, kinetochore formation, and sister chromatid separation. The protein encoded by this gene colocalizes with inner kinetochore plate proteins CENP-A and CENP-C in both interphase and metaphase. It localizes outside of centromeric heterochromatin, where CENP-B is localized, and inside the kinetochore corona, where CENP-E is localized during prometaphase. It is thought that this protein can bind to itself, as well as to CENP-A, CENP-B or CENP-C. Multimers of the protein localize constitutively to the inner kinetochore plate and play an important role in the organization and function of the active centromere-kinetochore complex. [provided by RefSeq, Jul 2008] (NCBI Entrez Gene Database, 64946)

Link: http://www.ncbi.nlm.nih.gov/gene/64946
Set type: interacting protein
Association: protein-protein associations from low-throughput or high-throughput protein-protein interaction data
Measurement: association by data aggregation

Genes (21):
- UBC (ubiquitin C)
- CENPP (centromere protein P)
- ELAVL1 (ELAV like RNA binding protein 1)
- CENPO (centromere protein O)
- VCP (valosin containing protein)
- CENPI (centromere protein I)
- CENPN (centromere protein N)
- NUF2 (NUF2 component of NDC80 kinetochore complex)
- CCNB2 (cyclin B2)
- TRIM36 (tripartite motif containing 36)
- EMC1 (ER membrane protein complex subunit 1)
- KIF2C (kinesin family member 2C)
- ESPL1 (extra spindle pole bodies like 1, separase)
- CENPK (centromere protein K)
- SUGT1 (SGT1 assembly cochaperone of MIS12 kinetochore complex)
- STAG2 (STAG2 cohesin complex component)
- CENPA (centromere protein A)
- CDK1 (cyclin dependent kinase 1)
- CCNB1 (cyclin B1)
- NDC80 (NDC80 kinetochore complex component)
- PMVK (phosphomevalonate kinase)
